# SOCS2

Organism: Homo sapiens
Source: miEAA, miRTarBase mature

microRNAs (4):
- hsa-miR-194-5p
- hsa-miR-7-5p
- hsa-miR-16-5p
- hsa-miR-424-5p
